Organism: Homo sapiens
Source: miEAA, NPInter mature

microRNAs (5):
- hsa-miR-1207-3p
- hsa-miR-122-3p
- hsa-miR-3151-5p
- hsa-miR-512-3p
- hsa-miR-548s

microRNA set: ZNF724P
